Organism: Xenopus tropicalis
Source: Gene Ontology annotations
Aspect: cellular component
Evidence codes: IBA biological aspect of ancestor; IEA electronic annotation; ISS sequence or structural similarity

Genes annotated directly (1):
- ppp2r2d: part of, IEA; ISS; IBA

Genes annotated directly: part of, IEA; IBA (7):
ppp2r5b, ppp2r2b, ppp2r5e, ppp2r5c, ppp2r2c, ppp2r2a, ppp2r5a

Genes annotated directly: part of, IBA (4):
ppp2r1b, ppp2r3a, ptpa, ppp2r1a

GO term: protein phosphatase type 2A complex
A protein complex that has protein serine/threonine phosphatase activity that is polycation-stimulated (PCS), being directly stimulated by protamine, polylysine, or histone H1; it constitutes a subclass of several enzymes activated by different histones and polylysine, and consists of catalytic, scaffolding, and regulatory subunits. The catalytic and scaffolding subunits form the core enzyme, and the holoenzyme also includes the regulatory subunit.
Identifier: GO:0000159
Synonyms: PP2A complex
Parent terms: is a protein serine/threonine phosphatase complex
